Organism: Homo sapiens
Source: Harmonizome dataset DisGeNET Gene-Disease Associations
Set type: disease
Association: gene-disease associations curated from genetic association studies
Measurement: genetic association by data aggregation from genome-wide association and other genetic association studies

Genes (8):
- PAX8 (paired box 8)
- BTK (Bruton tyrosine kinase)
- IL1B (interleukin 1 beta)
- IL6 (interleukin 6)
- LEP (leptin)
- UNG (uracil DNA glycosylase)
- TNF (tumor necrosis factor)
- MYD88 (MYD88 innate immune signal transduction adaptor)

Set: Epididymitis
Link: https://www.disgenet.org/browser/0/1/0/C0014534
